Organism: Homo sapiens
Source: ChEA3 tissue library, hematopoietic
Content: genes co-expressed with the factor in samples of this tissue

Co-expressed genes (300):
TRIM42, FBXO27, CHST6, MAS1, CA5A, TFAP4, CHST5, PGAM1P3, LEP, PRAMEF15, MOGAT3, SLC28A2, ZBTB8B, MYH7B, GGT6, DOCK8-AS1, YWHAQP5, HAMP, TLCD2, NPFFR1, RPS3AP44, SSTR2, ANKS1B, ZNF674, TCF23,
MIR9-1HG, DENND2A, ZNF843, PLPP2, PCDHB1, SYNPO2L, ADAM29, SLC29A4, SYP, GLB1L3, BMPR1A, ANKRD62, DRAXIN, LGI1, CCR4, MAST1, RP11-111M22.2, CTRC, RARRES2P6, CTC-451P13.1, CCDC27, ZNF483, RP1-34L19.1, USHBP1, C4BPA,
RP11-541M12.3, CACNA1A, RP11-617J18.1, ANKS4B, WTIP, KCTD19, CX3CL1, C1QTNF6, FBXO48, RP11-87O11.1, PLA2G4C, DACT3, DMC1, MAGEA10, MOBP, PRKN, RIMS2, MRPS17P1, ZNF382, SAMD5, MGAT4C, GALNS, SH2D3A, MTHFD2P1, ADAMTS4,
PCDHA10, PDE4C, KIR3DX1, TRIM72, KRTAP23-1, GADL1, RP11-154D9.1, OR5AC1, RP1-172I22.1, LRRC36, SLC7A14, LRRC30, RP11-521P1.1, BSND, SCN3B, TYRO3, OR1P1, P2RX5-TAX1BP3, RP11-460B17.1, OR4A19P, RP11-382D8.5, EML1, KCNJ5, TTLL7, SCRG1,
LRRC74B, TSPAN10, CFAP74, CTD-2151A2.2, ACE3P, LASP1NB, MPLKIP, TBX6, RP11-355O1.7, PRSS27, HMGB1P39, SCIN, MYO15A, CAMK2B, MOCS3, SLC1A6, MYT1L, EMP2, SLC20A1P2, FAM110D, OR10H4, RP11-228G3.1, ZNF850, GHR, DISP2,
OR5B12, OR2E1P, ZNF774, PRR27, ZNF793, HERC2P8, RGS9, RP11-286N22.8, STOML1, OR5H3P, C2orf92, PDP2, KRTAP11-1, ANP32BP2, C3orf70, CTD-2183H9.7, PGBD4, RP11-19P22.2, FFAR2, ZNF286A, GREB1, HMGN1P6, SULT2A1, FITM2, CTC-543D15.1,
RP11-417J1.3, PARD6G, SLC30A2, MYOD1, ZNF969P, HAP1, AP4S1, STMND1, MS4A10, RP11-84O12.3, DAPK2, OR4A8, AC016712.1, KRTAP24-1, RBMY2NP, ZNF713, SHISA9, SPINK14, PIGR, ATCAY, MARVELD3, IYD, AC012454.4, RNF138P2, CCDC40,
LY6D, CLDN4, AC073065.3, ABCB5, TACC2, GALR1, RP11-96J15.1, RPLP0P2, FUT2, FRG2, IZUMO1, SPATA17, VSTM4, TTC16, HERC2P5, SDHCP1, PRSS3P5, GPLD1, SYT14, DNAL1, TRPV3, RERG, HOGA1, PRELP, HSPA8P13,
ACOXL, TSLIG3C, CCDC144A, PGBD5, RNF207, NMNAT1, IQANK1, TEX55, SLC51A, ABCA9, WDR35, OR5AZ1P, POU2F3, RP11-509P12.1, RP1-296G17.3, ASB4, RP13-644M16.3, PCDHA5, OR51B8P, RFTN2, CCDC141, SLC16A10, DPH6, GTF2IRD2, RP11-718B12.5,
MDS2, PPP5D1P, CTD-2515C13.1, RP11-209M4.1, RNF222, CTD-2007F2.1, PSPN, CHDH, RPGRIP1, PCDHGA8, CDKL5, KLB, MANSC1, RP5-1055C14.6, BCDIN3D, NOVA1, RP3-419C19.3, RP11-354K4.1, SLC24A2, NRXN3, RPP14, RP3-340B19.5, HES2, KRTAP12-1, GCM1,
SULT1A1, POPDC1, AMD1P4, HTRA4, DENND2C, CYP4F8, DFFB, ASB18, OR10Q1, ADGRV1, RPAIN, ZNF716, SLC52A1, CPT1C, CD320, HNRNPKP5, RP11-44F14.1, C5AR2, HRH4, ZFR2, SLC47A1, RBFOX3, RP11-221H10.1, PTGIR, FAM3A,
AC063976.7, AC083899.1, TRIM60P13, PEAK3, EGLN1, SVOP, FER1L4, RILPL1, UQCRHL, RP11-15G8.1, KCNE4, SLC60A2, RP11-573C10.1, LINC03042, ZNF200, CELF4, RP11-206P5.2, ZC3H11D, SOCS2, KCNK3, FFAR4, GJC1, Z97634.3, NANOG, NPHP1

Transcription factor: ZNF286B (zinc finger protein 286B (pseudogene))
